Organism: Candidozyma auris
Source: Gene Ontology annotations
Aspect: biological process
Evidence codes: IEA electronic annotation

Genes annotated directly (1):
- CJI97_003111: acts upstream of or within, IEA

GO term: negative regulation of translational elongation
Any process that stops, prevents, or reduces the frequency, rate or extent of translational elongation.
Identifier: GO:0045900
Synonyms: down regulation of translational elongation; down-regulation of translational elongation; downregulation of translational elongation
Parent terms: is a regulation of translational elongation; is a negative regulation of translation
Regulates: negatively regulates translational elongation
